Curated Gene Ontology annotations of one organism
Evidence codes: EXP inferred from experiment; IC inferred by curator; IGI genetic interaction; IMP mutant phenotype; ISS sequence or structural similarity

cytoplasm (cellular component, GO:0005737)
- veA (Developmental and secondary metabolism regulator veA): located in, EXP PMID:25367340

extracellular region (cellular component, GO:0005576)
- Am2 (Ochratoxinase): located in, EXP PMID:24947135

nucleus (cellular component, GO:0005634)
- laeA (Secondary metabolism regulator laeA): located in, ISS
- veA: located in, EXP PMID:25367340

plasma membrane (cellular component, GO:0005886)
- cexA (Citrate exporter A): located in, EXP PMID:37216016; located in, IC PMID:30553933

citrate transport (biological process, GO:0015746)
- cexA: involved in, IGI with UniProtKB:Q6C8F0 PMID:32990722; involved in, IMP PMID:30553933

export across plasma membrane (biological process, GO:0140115)
- cexA: involved in, IGI with UniProtKB:Q6C8F0 PMID:32990722; involved in, IMP PMID:30553933

6-methylsalicylic acid synthase activity (molecular function, GO:0050641)
- yanA (6-methylsalicylic acid synthase): enables, EXP PMID:24684908

L-xylulose reductase (NADPH) activity (molecular function, GO:0050038)
- lxrA (L-xylulose reductase): enables, EXP PMID:20654618

citrate transmembrane transporter activity (molecular function, GO:0015137)
- cexA: enables, IGI with UniProtKB:Q6C8F0 PMID:32990722; enables, IMP PMID:30553933

citrate:proton symporter activity (molecular function, GO:0015531)
- ctpA (Mitochondrial citrate transporter A): enables, EXP PMID:36177470
- ctpD (Mitochondrial citrate transporter D): enables, EXP PMID:36177470
- ctpB (Mitochondrial citrate transporter B): enables, EXP PMID:36177470

Organism: Aspergillus niger ATCC 1015
